Organism: Homo sapiens
Source: Harmonizome dataset Biocarta Pathways
Set type: pathway
Association: protein-pathway associations from curated pathways
Measurement: association by literature curation

Genes (28):
AKT1, CARM1, EGFR, EP300, ERBB2, ERBB3, ERBB4, ESR1, GRB2, GRIP1, HRAS, IL6, IL6R, JAK1, JAK2, JAK3, LRPPRC, MAP2K1, MAP2K2, MAPK1, MAPK3, PDPK1, PIK3CA, PIK3R1, RAF1,
SHC1, SOS1, STAT3

Gene list: role of erbb2 in signal transduction and oncology
Link: http://cgap.nci.nih.gov/Pathways/BioCarta/h_her2Pathway
